# cell division variant

Organism: Caenorhabditis elegans
Source: WormEnrichr library Phenotype GeneRIF Predicted zscore
Set type: genes predicted for the term from their co-expression with genes already linked to it

Genes (200):
top-2, orc-4, lin-65, C08F8.3, mcm-2, bub-3, hsr-9, nmy-2, ndc-80, F13A7.14, ctf-4, pri-1, mip-2, ifet-1, rpb-3, pcn-1, hel-1, tba-1, rif-1.1, npp-15, fzy-1, scc-1, gsox-1, him-1, jhdm-1,
ari-1.4, pold-1, plk-1, rfl-1, mcm-3, C49F5.6, swsn-4, bmk-1, zen-4, tbb-1, T07F8.4, mlh-1, hira-1, dut-1, mcm-4, rnr-1, par-3, mcm-7, ubq-1, snpc-4, mcm-10, npp-5, pbrm-1, mrg-1, rfc-2,
rod-1, zyg-9, msh-6, capg-1, spdl-1, orc-5, vrk-1, smc-4, pola-1, lin-54, mis-12, ccep-97, crn-1, Y24F12A.1, efl-1, hrpf-2, klp-18, F56D2.2, wee-1.3, chk-1, ani-1, dsh-2, dsb-2, fcd-2, dnsn-1,
sdc-1, gon-4, lex-1, spt-16, athp-1, F52B5.2, mcm-5, emb-5, npp-10, drsh-1, cyb-1, egg-5, htz-1, hcp-2, knl-1, dscc-1, citk-1, F59E12.1, C08H9.16, orc-1, isw-1, apr-1, nop-1, swsn-9, wapl-1,
C50B6.3, phf-10, lsd-1, cdt-2, C50F2.2, D2030.8, zyg-12, smc-6, nemp-1, aspm-1, rfc-3, ced-9, rsa-2, sas-6, mel-28, tba-2, cdl-1, F12F6.1, hcp-1, set-21, brc-1, nefr-1, pid-3, wdr-5.3, npp-3,
T24D1.2, unc-59, swsn-6, skp-1, ergo-1, B0205.1, swsn-2.2, meg-4, psf-3, hcf-1, lin-35, nasp-2, sas-1, ced-4, pig-1, icp-1, gfl-1, cdc-5L, rga-3, cdk-1, rae-1, gld-3, tim-1, mes-4, pole-1,
scc-3, set-2, npp-21, T19H12.2, dna-2, F40F8.11, kle-2, let-99, mbtr-1, spd-5, rpa-2, rha-1, attf-2, npp-8, smc-3, rad-51, ccr-4, hat-1, citk-2, gpr-2, wdr-5.1, pqn-59, sftb-1, klp-19, mei-1,
cyk-4, ung-1, par-2, act-2, ect-2, F54D5.5, ztf-8, sin-3, swsn-7, pcmd-1, memi-2, wago-1, Y53F4B.9, mre-11, glh-3, hcp-4, ubr-5, brf-1, hcp-6, unc-71, glp-1, ulp-2, sgo-1, capg-2, spd-2
